Organism: Saccharomyces cerevisiae S288C
Source: Saccharomyces Genome Database phenotype annotations

Genes whose perturbation gives this phenotype (7):
- UBC4 (E2 ubiquitin-conjugating protein UBC4): overexpression, classical genetics PMID:17090950
- UBC6 (E2 ubiquitin-conjugating protein UBC6): overexpression, classical genetics PMID:17090950
- UBC1 (E2 ubiquitin-conjugating protein UBC1): overexpression, classical genetics PMID:17090950
- UBC7 (E2 ubiquitin-conjugating protein UBC7): overexpression, classical genetics PMID:17090950
- UBC8 (E2 ubiquitin-conjugating protein UBC8): overexpression, classical genetics PMID:17090950
- UBC13 (E2 ubiquitin-conjugating protein UBC13): overexpression, classical genetics PMID:17090950
- RAD6 (E2 ubiquitin-conjugating protein RAD6): overexpression, classical genetics PMID:17090950

Phenotype: resistance to chemicals: increased (glucitol)
Parent terms: is a resistance to chemicals: increased
